# ribosome-associated ubiquitin-dependent protein catabolic process

Organism: Sus scrofa
Source: Gene Ontology annotations
Aspect: biological process
Evidence codes: IBA biological aspect of ancestor; IEA electronic annotation

The chemical reactions and pathways resulting in the breakdown of a protein or peptide encoded by an aberrant message and associated with a stalled ribosome. Degradation is initiated by the covalent attachment of a ubiquitin group, or multiple ubiquitin groups, to the ribosome-associated protein.

Genes annotated directly (4):
- LTN1 (listerin E3 ubiquitin protein ligase 1): involved in, IEA; IBA
- TRIP4 (thyroid hormone receptor interactor 4): involved in, IBA; IEA
- NEMF (nuclear export mediator factor): involved in, IBA; IEA
- RNF10 (ring finger protein 10): involved in, IBA; IEA

Genes annotated directly: involved in, IEA (4):
- ASCC3 (activating signal cointegrator 1 complex subunit 3)
- ASCC2 (activating signal cointegrator 1 complex subunit 2)
- ZNF574 (zinc finger protein 574)
- RIOK3 (RIO kinase 3)

Identifier: GO:1990116
Synonyms: ribosome-associated ubiquitin-dependent protein breakdown; ribosome-associated ubiquitin-dependent protein catabolism; ribosome-associated ubiquitin-dependent protein degradation
Parent terms: is a proteasome-mediated ubiquitin-dependent protein catabolic process
Child terms with annotated genes: CAT tailing (1)
